positive regulation of leukocyte chemotaxis (GO:0002690)
Mus musculus, miEAA, GO Annotations indirect mature

microRNAs (22):
mmu-miR-124-3p, mmu-miR-129-1-3p, mmu-miR-129-2-3p, mmu-miR-143-3p, mmu-miR-1933-3p, mmu-miR-24-3p, mmu-miR-27a-3p, mmu-miR-27b-3p, mmu-miR-3066-5p, mmu-miR-329-3p, mmu-miR-3473d, mmu-miR-362-3p, mmu-miR-434-3p, mmu-miR-453, mmu-miR-466g, mmu-miR-466q, mmu-miR-509-5p, mmu-miR-590-3p, mmu-miR-673-5p, mmu-miR-674-5p, mmu-miR-7b-5p, mmu-miR-9-5p
